# cfa-miR-133a

Organism: Canis lupus familiaris
Source: miRDB v6.0
Method: targets predicted by MirTarget, scored from 50 to 100; a score above 80 is most likely real

Predicted targets, score 80 to 90 (38):
RCE1, CNKSR4, TMEM167A, MECOM, STXBP6, VAPB, TRIQK, CORO1C, KLHL17, MYH9, SREK1IP1, THRAP3, GABPB2, PRRX1, CHD3, LOC478038, SFMBT2, DCLRE1A, SLC46A3, UNC5C, SHMT2, KIAA1328, IP6K1, CTBP2, FASTKD4,
AKAP9, SEC61B, TMOD3, SLC50A1, SYT5, GPR173, LHFPL6, VAT1, RAP2C, RHOD, GRM5, RTN4RL1, PML

Predicted targets, score 90 to 100 (16):
CLTC TAGLN2 HCAR2 NFS1 MAPK10 PPP4R3A CYRIA PRRT2 MSN GABARAPL1 DLX3 YES1 CNTNAP1 POLR3F YTHDF3 CAMKK2

Transcript models since retired from RefSeq, score 80 or more (102):
XM_005616176, XM_005618456, XM_005618460, XM_005618461, XM_005618883, XM_005618884, XM_005618885, XM_005618886, XM_005620353, XM_005620354, XM_005620355, XM_005620356, XM_005620357, XM_005620896, XM_005622862, XM_005622863, XM_005622864, XM_005622865, XM_005622866, XM_005622867, XM_005622868, XM_005622870, XM_005623282, XM_005624443, XM_005625536,
XM_005633076, XM_005633077, XM_005633380, XM_005634674, XM_005634675, XM_005634676, XM_005634677, XM_005634742, XM_005635722, XM_005636028, XM_005636204, XM_005636337, XM_005638112, XM_005641817, XM_014106257, XM_014106259, XM_014106265, XM_014106271, XM_014106833, XM_014106834, XM_014106873, XM_014107129, XM_014107869, XM_014107892, XM_014107902,
XM_014107907, XM_014107921, XM_014108021, XM_014108875, XM_014108876, XM_014108886, XM_014108890, XM_014108891, XM_014109318, XM_014109319, XM_014109320, XM_014109390, XM_014111814, XM_014111815, XM_014112502, XM_014112503, XM_014112504, XM_014112505, XM_014112506, XM_014112507, XM_014112508, XM_014112708, XM_014112770, XM_014112785, XM_014113548,
XM_014113549, XM_014113551, XM_014113552, XM_014113553, XM_014113554, XM_014113555, XM_014113556, XM_014113557, XM_014113558, XM_014113559, XM_014113560, XM_014113561, XM_014113562, XM_014113564, XM_014113973, XM_014114124, XM_014115449, XM_014118511, XM_014118971, XM_014120619, XM_014120928, XM_014121106, XM_014122746, XM_014122747, XM_014122843,
XM_845309, XM_845460
